Organism: Aspergillus nidulans FGSC A4
Source: Gene Ontology annotations
Aspect: biological process
Evidence codes: IBA biological aspect of ancestor; IEA electronic annotation

Genes annotated directly (2):
- ANIA_07681 (RNA polymerase III-inhibiting protein MAF1): involved in, IBA; IEA
- nctB: involved in, IEA

GO term: negative regulation of transcription by RNA polymerase III
Any process that stops, prevents, or reduces the frequency, rate or extent of transcription mediated by RNA polymerase III.
Identifier: GO:0016480
Synonyms: down regulation of transcription from RNA polymerase III promoter; down-regulation of transcription from RNA polymerase III promoter; downregulation of transcription from RNA polymerase III promoter; negative regulation of transcription from Pol III promoter; negative regulation of transcription from RNA polymerase III promoter
Parent terms: is a regulation of transcription by RNA polymerase III; is a negative regulation of DNA-templated transcription
Regulates: negatively regulates transcription by RNA polymerase III
